Factor: RUNX3 (RUNX family transcription factor 3) (part 2 of 3)
Species: Homo sapiens
Database: GTRD 20.06
Method: at least one ChIP-seq meta-cluster of the factor in the promoter, -1000 to +100 bp from the transcription start site

Bound genes, continued:
TSNAX-DT, FBXO22, MDC1, IGDCC4, RCOR3, LOC105369167, CD37, SRSF5, STAG2, AP4E1, TTC7A, LSM14B, BRD2, ENSG00000236420, LEO1, INTU, BANK1, SCMH1-DT, SLC19A1, CYS1, HMGN5, N4BP3, CD96, ADNP, C4orf36,
MAPK8IP3, CWC27, ENSG00000232065, ENSG00000239944, ZNF704, ENOSF1, ALG10B, ASIC3, DIAPH1, CNBD2, GBP4, UBE2F-SCLY, TMEM266, PIERCE2, ZNF277, QTRT1, TEX22, PRF1, GBA1, PRELID1, TRIM37, SORBS1, CCT4, TUFM, NAMPT-AS1,
ENSG00000197536, GTPBP6, RTN4RL1-AS1, HSD3B7, TNRC6B, STK40, ENSG00000231703, RPS26P59, UFSP2, UTP6, MAP7D3, ENSG00000267740, ENSG00000237025, B4GAT1-DT, SMIM2-AS1, IBA57-DT, TNFSF13B, AL034548.1, ENSG00000212978, DHH-AS1, IFT56, ANXA6, RPS10-NUDT3, RBM34, LAMP2,
CCDC43, PRCC, SVIP, SLAIN2, CEP85L, DNAJB14, RAD54L, ENSG00000270902, SNORD54, RN7SKP13, MORF4L1, IL27, RNA5SP53, AL591222.1, ARMH3, CFDP1, XRCC4, ARHGAP1, HAUS5-DT, SF3B4, XPA, GLI1, SWAP70, FSD2, RSPO2,
CLEC4A, RIC1, TEX30, NOSIP, TMEM70, RPL36, LDLRAD4, NFKBIA, SFI1, CREBRF, AC092839.2, ZNF302, RNF141, RETREG2, AC013565.3, ENSG00000214347, RGS12, ENO1, ENSG00000227540, PSMD12P1, KIF17, RPL36A, SSR4, FANK1, TEC,
MYL12B, TBC1D2B, CASS4, AC116158.2, PAIP1, ENSG00000260352, MYORG, THOC7, ZKSCAN1, ZBTB9, MTERF1, NBPF26, TPST2, PIGT, SLC9A8, CD248, ISX, ENSG00000267228, LINC00886, HENMT1, POLR1F, LINC01003, ENSG00000231471, CES1, ENSG00000133961,
FOXO1, PIGO-AS1, IQCH, KCTD17, FGD2, CNEP1R1, SMAGP, EXOSC9, YWHAZ, ENSG00000105889, UPF3A, JOSD1, AKAP6, ADGRF3, FDPS, MIR5700, FO704657.1, GIRGL, NIN, SPAG5, FBXL18, ZDHHC23, TTC21B, ENSG00000227925, BLOC1S6,
ARL5A, MIR8074, LINC01970, AGO3, SLC9A7, RALBP1, RHEBL1, RNU6-112P, APBA3, TENT4B, NDUFC1, LMNB1-DT, SMO, TUBD1, PIAS1, TBC1D19, CENPF, MTA2, IFIT1, ADAMTS7P4, ZNF321P, SASS6, IKZF1, DDX50, TBC1D22B,
NEURL2, BPNT1, ZNF596, ATP6V0B, ACTR1B, USP40, RNU6-92P, ENSG00000269533, PECAM1, CDADC1, MBTD1, AC068643.1, AC110769.1, TRADD, UQCRQ, FKBP9, UGDH, SCARNA16, AC012366.1, ULK4, SF3B3, SNHG7, RPL28, ZNF292, CCDC97,
GRK6, RAPGEF1, TRAPPC10, ENSG00000276208, AKAP8L, SYVN1, TMED7-TICAM2, SPPL2B, AC084036.1, FBN1-DT, SLC22A15, RPIA, PLA2G15, CCDC196, UBXN8, CTH, ENSG00000267583, ZNF625, RAB4B, FTCD, CD200R1, AL353771.1, OSER1-DT, DRG2, MTERF4,
CCSER2, CHMP4A, PABPC1, ENSG00000230313, ITGA7, IL7R, LINC01878, SNORD46, ANK2, LINC01480, GSK3B-DT, ENSG00000280040, ZFYVE1, CEBPA, SPACA6, HDAC2, DTWD2, ENSG00000213120, CDKN2C, L3MBTL1, CETN3, TERF2, MCCC2, SRSF1, ZNHIT6,
SYCE2, ATP5F1E, AC103949.1, AL355306.2, RPS18, UQCC1, ELMO1, C8orf44, XPOTP1, LHFPL7, MFN2, CENPO, ENSG00000278400, LOC101928881, ENSG00000266604, BAP1, RNU6-821P, NUDCD3, MIR4734, DGKZ, LSM5, AP002433.1, AC051619.8, NSUN6, F5,
RNU6-1276P, ARL14EPL, PECR, ARTN, LINC01671, AC017104.3, GSAP, ADAP1, CNOT6L, MIR5195, IFT22, ISCA2, WDR83OS, VLDLR-AS1, ENSG00000254610, ENSG00000253630, ENSG00000273015, DIMT1P1, LRRC61, AC010327.5, TICAM1, ENSG00000237054, MBTPS1, LINC01490, PYCR2,
LACTB2, ENY2, SNRNP27, LDHAL6B, R3HDM1, SP100, ENSG00000253695, MAP2, TSR3, ENSG00000264538, LAMB2, AP3M1, MIR4777, CELA2A, AL627171.1, RPL31P29, AC073657.1, MKRN2, RNU6-678P, NCBP2-AS1, ENSG00000278041, ENSG00000279988, ACTG1P21, ENSG00000277444, AC010883.1,
CDK19, ODAD3, MIR4322, CCDC66, DNAJC10, SNAPC2, C1orf21, ENSG00000279901, PTK2, RN7SL395P, NEMP2-DT, CST7, ZNF83, TEX48, RB1CC1, EMSY-DT, ENSG00000257303, ZGPAT, RNF213-AS1, ABHD2, NDUFAF7, AL139022.2, A2ML1, ATP5MK, ACP5,
SENP5, AC011995.1, SYS1-DBNDD2, ADGRE3, PPIL6, CNPY2, DYNC2LI1, LOC101927822, AP2B1, ENSG00000260018, MIR4515, ENSG00000258101, EIF2S1, MIR6509, SCN2A, IPO13, PEAK1, TRGC2, IKZF2, LOC124904769, KAT2B, TRAM1, KPNA6, HNF4A-AS1, ZNF138,
NOTCH2, SLC71A1, PICK1, ATN1, ENSG00000224311, ZNF490, INTS2, ENSG00000255104, AL161756.1, TAX1BP1-AS1, LRRC37A3, AC095057.2, ENSG00000275254, LOC124904695, ENSG00000229836, PRKAB1-AS1, TRPV2, ENSG00000267986, ZNF17, LINC02985, ZNF146, GFOD1, VPS72, SLCO2B1, ENSG00000232117,
FBRS, RAC2, MRPL34, ENSG00000273155, PEMT, FAM193B, SLC43A3, ENSG00000278813, MOSPD3, ITPR1, BLCAP, AGFG1, MIOS, STARD10, VIM, ENSG00000226747, ENSG00000268061, IGKV4-1, ENSG00000283352, URI1, AP000769.2, WDR1, PTAR1, APBB2, PON1,
FAM111B, SATL1, KIR3DX1, LGALS12, ZBED4, STIP1, ICE2, STAT2, SMAD5, NUP133, AC010980.1, NAV2, LIAS, SH3YL1, GTF2H1, IQGAP3, RNF216, SDR39U1, COG8, MIR196A1, CHCHD4, UNK, CEACAM21, AL049597.2, ETV5,
POGZ, SFT2D1, PRAF2, ZNF442, ENSG00000228293, TMEM169, COL4A2-AS2, LINC00964, TRAJ49, MYO1D, EIF4G3, FNIP1, RAD51B, ENSG00000248693, H3C12, AC099552.3, RN7SL558P, ENSG00000268107, RRAGC, AC074029.3, STX16, AL390816.1, NDUFV3, PELP1-DT, TSLIG3B,
LOC105376060, SLC2A9, CT75, GM2A, RBM39, SYP, ENSG00000233246, AC133106.1, RPF2, PDE7A, ENDOD1, ZPR1, CA5BP1, MED7, GOLGA8M, HSPA5, EXTL3, ZNF644, DKK2, TIMP1, PILRB, FLOT1, ARLNC1, AC079684.1, LINC02739,
ZFP36L1, ENSG00000270069, AL139099.4, CALU, SLC30A6, S1PR1, CHMP2B, CDC14A, KSR1, TMOD1, MIR3198-1, AIFM1, ENSG00000274259, VPS25, STX4, MED13L, NSL1, TCF4, CHFR, HELQ, CCDC91, HDDC3, PGBD1, ENSG00000267299, EEF1B2,
WEE2-AS1, DNAJC25, ARPC2, AC110285.5, FSTL3, AC064807.3, GGT7, TRIM7, AL355076.2, SCIMP, BACH2, ALDH5A1, MRPL38, PRCD, AGPAT5, FBXO38, KIF2A, ZNF225-AS1, AC125613.1, AC127002.2, CGAS, METTL21A, AP005264.4, LINC02955, AL078612.1,
SSUH2, LOC117779438, FRAT1, ANAPC11, CUX1, DENND1A, RFC1, PPP6R1, TRDD3, IFI27L1, ARID1A, RTL3, ENSG00000231991, ARSA, ENSG00000283138, TIFA, N4BP2L2, ATXN2, PANK4, WNT5B, ZNF397, PUS3, CDIPTOSP, PRSS27, CDC42SE1,
SLC9B1, ATP6V1H, LATS2, MAPK8, TESMIN, CBFB, UBXN6, LY75-CD302, NKD1, TMBIM6, CFHR4, SERPINB10, RPS14P1, BTD, SYNM, MAP1LC3B2, NDUFA6-DT, ENSG00000266929, FSCN3, ZNF599, ANXA3, ITFG1, NDUFAF3, MRPL21, MGAT2,
H3P41, RABGAP1L, PIBF1, ZNF778-DT, PCBP2, TMEM102, PPP1R12A, MRPL48, ENSG00000224063, DEGS1, FER1L4, BTN3A1, WNT2B, TLE4, B3GLCT, GAS7, EPS15, TXN2, DALRD3, LOC102724023, IPPK, ENSG00000271278, SKA2, ENSG00000270846, SIK2,
MEI1, LRGUK, ENSG00000240180, TP53, ENSG00000251187, AL591845.1, GMEB1, HSD11B1-AS1, TEX2, WRAP53, PMS2CL, ENSG00000269303, SESN3, IKZF5, ENSG00000176700, LINC02392, RECQL5, ENSG00000269188, RMDN1, GRAMD2B, TMEM63A, HAUS7, MCAM, ENSG00000267121, USP49,
AQR, OAF, AURKAIP1, MRPS30, ZNF408, PIGX, ZMIZ1, NME5, ENSG00000260526, SNORD53B, USP24, SELENOH, CIP2A, MRPL40, RCN2, WDFY1, AC092069.1, SDS, AC092431.1, SPATA13, DEPDC4, RCAN3, RPS20, IQCF2, ENSG00000271040,
SYT14, XPO6, CARD19, TTYH2, AC009271.1, DYNC1I2, FBXL2, VAV2, PAPSS1, RMND1, LINC01703, AC092807.3, ATL1, AC068898.1, SPHK2, PLEKHH3, STAG3L1, ALDH18A1, STPG2, TH2LCRR, AP001160.3, EPC2, ALG8, TMEM232, C3orf49,
ENSG00000235354, PLAT, NIF3L1, TMC8, NFIA, NUP43, RRP7BP, SP3, NR1H2, TAOK1, TOR1AIP1, GUSB, REPS1, ENSG00000234663, LINC00339, ENSG00000105694, MREG, H3P42, MPP7, LIMD1, CHD6, CLECL1P, C5orf34, TNS3, AL022324.3,
CHCHD1, AC067817.1, DMAC2L, GBP3, SMARCC1, PDIK1L, AC069213.1, SS18, ENSG00000257336, SHISAL2A, PCDH1, PSMB4, PCLAF, GPBP1L1, RNU6-797P, ZNF521, PPP1R15B, AC242426.2, AC010680.5, ENSG00000249112, ENSG00000259273, ENSG00000279775, CLEC7A, GRB7, ENSG00000272888,
HCCS-DT, EFCAB5, ENSG00000249494, ENSG00000271128, COXFA4L3, LINC00635, HTRA2, PDSS2, TBCEL, PATL2, HARBI1, GTF2A1, ENSG00000226200, NCKAP5L, RNU11, C18orf54, ITPKB-IT1, MED25, ZNF548, LRRC59, MRPS22, CCDC12, ABCC5-AS1, SPART, VPS37C,
HMGN2, PYCR3, RPL3, KHK, ZFYVE9, RN7SL382P, CHRNB2, NEK2, MDN1, SH3GLB1, SCLY, FAM76B, CFL1P1, ATP5F1A, CAMKMT, ENSG00000270269, ZNF460-AS1, NSA2, GCNT2P1, PMS1, SNORA57, EXOC3, SNU13, HOPX, IL6R,
FLT3LG, WDR53, MTFR1L, GALNT5, AC011450.1, STPG1, PFDN4, FOXP4-AS1, AFG2B, NUDT1, RPL22, PPRC1, DUT, PRUNE1, PRANCR, ENSG00000255966, SNX30-DT, TNFRSF11A, AFF1, PPID, PTDSS1, LINC02411, STAP1, ENSG00000227160, TNS1,
IL6-AS1, SKIL, SPECC1, PSMB3, SF3B1, TUBB8P1, TANGO2, MCM4, FAR2P2, LINC02175, ENTR1, RPL13A, SNORD27, TTC41P, IRAG2, ENSG00000255507, ENSG00000273860, ENSG00000273537, ENSG00000280426, ETFDH, MBTPS2, RNU4-38P, GNL3, PEBP4-AS1, OLFML3,
GABPA, SESN1, PILRA, ZSCAN30, GLRX, SNRPF, AGA, RNU6-951P, GGNBP2, ZEB1-AS1, WDFY2, ZNF184, PHLDB2, ZSCAN20, MIRLET7F1, KCTD1, LDLRAP1, KCND2, TSPAN4, PTPRO, TRIM22, LUC7L2, N4BP2, CYP51A1-AS1, TNKS,
HELZ2, CXXC4-AS1, PLEKHG1, PCSK4, LOC101929698, VRTN, AC007991.2, SP7, ENSG00000237646, AL360012.1, CD59, AC010271.2, GIGYF2, MTHFD2, AL137856.1, HIF1AN, PHF8, BRI3, SBK2, ZNF22-AS1, APOO, ATG101, C2orf42, AHI1, ENSG00000272752,
APPL2, ADAM17, CCDC121, GUK1, DOT1L, TXNL4A, POLR2L, NDUFA10, ZNF668, GPR156, WAS, ENSG00000260498, H2BC9, POLR2H, DDHD1, LRCH3, ZNF235, SLC60A2-DT, COPS7A, AC084756.1, MRPL16, ENSG00000124593, TECPR1, ENSG00000230990, FCER2,
SIRT2, DOCK8, ENSG00000233797, ENSG00000251309, AC018450.1, LOC391713, ZNF200, MRPL47, VSTM4, EML6, PWWP2A, ENSG00000111780, ENSG00000257830, COLCA1, TCAM1P, IL16, CASC11, EPRS1, DRC9, RAD51, ENSG00000272645, CR2, ENSG00000171714, ENSG00000279587, MCM5,
H2BC16P, DAPP1, HUS1, ATP6V0C, ADPRS, RNA5SP82, SEL1L3, TMEM245, ENSG00000272800, ZNF773, PAK1, KLHDC7B-DT, NOP16, CA11, GEN1, ZNF621, TAMM41, ENSG00000236591, PHF13, FAM228B, TRMT44, TXNDC11, DDX27, LGMN, ESCO2,
GTF3C2-AS2, BRIX1, BZW2, TTC19, EIF3LP3, MIA3, VPS41, RALA, ENSG00000256007, AKR1B15, STAT6, ZNF343, EIF4E, PSD4, LRRC43, FLOT2, SPATA12, SH3BP1, PCED1B, THBS3-AS1, OST4, SLC66A2, ENSG00000230695, TMEM267, AC016405.2,
DTHD1, SMURF1, SMARCD2, CREB1, RBM18, BLOC1S1, DHX36, MYNN, TAF1B, ZC3H4, ILF3, PLEKHA4, ENSG00000261804, PCAT7, RANBP1, LOC101927018, NFE2L2, SMNP, FXYD2, SSX2IP, WDR76, ZNF622, ENSG00000229947, TCEA2, IGLVI-70,
ST3GAL6, DCPH1, POU2F2, ZCWPW1, AC055811.1, RABGGTB, PSMA1, TSTD3, SLC12A2-DT, MRPS35, NRSN1, NLRX1, CCND3, RNF121, LILRP2, HBEGF, FLVCR1-DT, DNAJC19, RPL36A-HNRNPH2, RPL9P24, RNF43, POFUT4, CFP, PRKAB1, GPAT4,
ECE2, GUSBP1, PSMD14-DT, ZNF25-DT, ENSG00000233396, ENSG00000272894, DPP9, MTG2, ARID4B, RRAGA, ZNF628, PCGF6, GPR171, FAM111A, MIR548K, RPS14, MAP3K3, REL-DT, SZT2, RSL24D1, LINC01159, TNFRSF10A-DT, UEVLD, MAST4, ZNF529,
CCZ1B, HSD17B7, DEAF1, PKP4, ENSG00000151327, ARRB1, RHEX, GALNT18-AS1, GSTO2, MYH9-DT, PCDHB18P, ENSG00000278874, ARFGAP1, SNF8, UFD1, MYOM3, ACOXL-AS1, SYT9-AS1, RN7SL1, PUDP, ENSG00000238042, LINC02846, ZBBX, ENSG00000228274, CYB5D2,
TUBAP14, ENSG00000250740, PANK1, RAB4A-AS1, SP140, NOP53, ENSG00000263917, POLB, TBL1X, AL139099.1, POLR2I, IL23R, ENSG00000236617, PTHLH, ZNF491, TDP2, SPACA5, STAG3L4, ARID5A, KNSTRN, RPL29, BMS1P4-AGAP5, STAP2, ADAM6, ELF1,
TKTL2, BUD23, ENSG00000280385, TMEM216, CHERP, COPB2, ENSG00000279684, PMS2P4, AC104695.4, C19orf44, NCOA2, ENSG00000278863, EIF2B4, SLC25A19, AC106028.2, ZNF250, LOC124906195, LRRC37A5P, PARL, TXNL1, SCNN1G, LARP4B, SIRPG, PKD1, TMEM33,
BRI3BP, UGDH-AS1, DHX35, RCN3, MFSD6, BGLAP, THUMPD1, ENSG00000255299, MIR146B, IL18RAP, RAI1, ENSG00000268465, ENSG00000258465, GTPBP2, ABCD4, ANKHD1-EIF4EBP3, AGFG2, AC087501.3, ITGB3BP, SINHCAF, LIAT1, FGF14-AS2, PPCDC, NMT2, RAPGEF3,
RNU6-952P, ENSG00000217488, RAB40C, LOC124901582, ENSG00000247324, DENND6A-DT, LSR, DNASE1, PIGO, RCCD1, MIR1322, HSPA4L, ASB15-AS1, SLC27A5, OSCAR, ZEB2-AS1, DMAP1, SLC35B4, NEMP1, CSTF3, HSPBAP1, EIF4A2, GSE1, SMIM26, RN7SL477P,
SLC1A1, CLOCK, ETS1-AS1, ZNF837, BET1L, RNF125, RN7SL30P, PARN, AP3B1, AK4, CNPPD1, ENSG00000281760, DOCK7, ENSG00000242507, DNM1L, EP400, ZNF586, LOC101928446, HIBADH, ZNF30, LSP1, C12orf60, ARFGAP2, ACOT13, METTL3,
AC015813.1, ENSG00000223605, MIR22HG, RN7SKP223, UNC45A, CFAP298-TCP10L, NYAP1, CDK17, ENSG00000219163, STAT3, STT3B, VPS36, PPP1R10, AC108463.2, RTL9, NOXA1, APOE, RAP2B, VPS33B-DT, MRM2, ENSG00000258373, MPO, CACNB3, MKNK1, AL160004.1,
ZNF264, HLA-A, OBSL1, ENSG00000182531, LRP6, ARID3B, MIR3662, CPSF1, SPCS2, AL121985.1, YIF1B, ENSG00000267340, ENSG00000251203, MIR4482, FRG1-DT, BAG4, VAMP1, H2AC6, AL020996.1, BPHL, CT62, CEP104, DNAJC1, DHRS9, TRMT1L,
TFE3, CCDC148, C18orf32, RAB13, LOC105370792, RMND5B, TXNDC12, HIST1H3B, LGALS2, RNASE11, ENSG00000261832, IFIH1, UBE2K, RPS3AP46, USP54, LUZP1, ADIPOR2, GOLGA8B, ZNF652-AS1, ENSG00000230515, SMIM7, NCOA7, RPS8, PTPN5, ENSG00000223473,
ENSG00000242244, LINC02724, RING1, DNAH14, TNNT1, INO80B-WBP1, CD44, MED9, TAF1C, MITD1, PDIA6, CXXC4, ATL2, AP001972.4, ZNF212, SLC67A1, ENSG00000255163, LYPLAL1-DT, ENSG00000259228, NXF1, HSPH1, CARF, TRIT1, IGFLR1, NMD3,
SCAMP5, ENSG00000272277, PSMD13, TMEM272, IST1, AZIN1, NDFIP2-AS1, RPL22L1, TTC13, TRAPPC6B, KLHL5, RABGAP1L-DT, INHBA, SIGLEC6, MICOS10, MED4, ZNF446, SCD5, ENSG00000252719, NME3, SESN2, TP53BP1, CCDC30, PMS2P3, ZNF225,
LRP3, SCYL2, ENSG00000224129, LYPLA1, TMTC2, PITPNB, SNAP29, ESYT2, PTPN11, GGCX, TMEM187, CCL15, ATF1, INO80B, LIN54, RGS10, AC125494.1, HLA-DPA1, MIA2-AS1, ENSG00000261884, PDE6D, ALPK2, ENSG00000203307, HEATR5B, MIR5787,
ZNF271P, GID4, MIR4425, TRPC4AP, ACOT7, MRPL35, AC022146.2, AC068418.1, ARL14, FBH1, MAP1A, MAGEF1, KIF23-AS1, CCDC15, PYGB, EOLA1-DT, CDCA5, RPL36AL, YIPF6, LINC01679, PROSER2-AS1, AL512506.1, DNAJB12, RNVU1-4, POLR1A,
GPR132, CSRNP2, BANP, AL732292.2, INSR, CDK12, TCAF1, MCPH1, AC068473.5, SLC15A4, APEH, JUND, ENSG00000141979, RNU6-1149P, CCNK, DAAM1, NDUFAF6, PPP1R37, ENSG00000221879, PARVB, ANKRD28, PDZD8, UBXN2A, TSNARE1, TMEM237,
RN7SL592P, AC025465.4, ADSL, CHIT1, HNRNPA1P49, RPL38, ZNF366, ARFRP1, GK, RHBDL3, AC097504.2, ENSG00000166272, SLAMF7, GLT8D2, GMEB2, SLC38A2-AS1, MED13, MAN2C1, ACTG1, DARS1-AS1, AC112907.1, SNX10-AS1, PPP6R3, CD19, AL391863.2,
RARA, MAGOH, MSL2, GOPC, MIR550A2, RPL32P3, SNAPIN, LINC01010, ENSG00000253603, ENSG00000258569, SYCP2, CCNT1, AC091045.1, CCR7, RNU6-403P, ZNF740, AP003472.2, SLC35A3, AP001437.1, SLC67A2, IMPDH1, DYNC1H1, AC026202.2, IGHV3-63, SSR1,
ITGB8, BRPF3, KMT2A, LINC01053, ARMC10, RNF34, CDIPT, MS4A6A, ENSG00000270024, AIPL1, RDUR, ENSG00000266955, GINS3, PPT1, ENSG00000255469, GPR141, CCDC117, ATP6V1E2, RPL12, AARSD1, RNU4ATAC, LOXL3, TM9SF1, CCNT2, NLE1,
NAPRT, ZFTRAF1, H3-3B, BHLHE40, TCERG1, SNORD55, SFPQ, RPP25L, RPSAP31, SULF2, NUF2, DIP2B, ZNF324B, TGIF1, TBC1D10A, HPS3, OXSM, LIMK1, FGF7, LSM1, DR1, CBLL1, PSTK, TWNK, RBFA,
HLA-DQB1, CWC25, LOC100422418, TMEM167B, PIM1, TAF11, ENSG00000267797, TULP3, WDR7, ZNF24, UTS2B, KIF1B, CLIP2, SLC24A1, RAD23B, ARHGAP24, POLG, ACOT8, AC015853.1, C12orf75-AS1, ENSG00000230607, TM9SF4, FGF9, COQ10B, EEA1,
ENSG00000280303, TP53I11, ICE1, MRPL18, TBCD, EIF3M, ENSG00000267487, ARL5B, RIPOR2, AIRIM, S100A4, ENSG00000233792, MITF, ACSM1, ADAR, AL049796.1, SUSD3, C15orf40, NMNAT1, CCDC102A, ENSG00000245910, CDKN2AIP, CFAP61, GLUL, CDK5RAP2,
CNIH1, NOTCH1, ENSG00000231265, PSMC3P1, IPO4, ANXA7, FGR, LZTFL1, RPS28, SLC38A1, GNB5, ENSG00000229862, ZNF23, ZSCAN2, IGLV6-57, TACO1, UBXN10, SSH1, SLC20A2, ENSG00000255292, ENSG00000183674, ST7-OT4, ZKSCAN8, ENSG00000250651, SC5D,
RNU6-390P, RASSF5, RNF103, NCBP2AS2, APH1A, ODAPH, SLC25A15, ENSG00000277072, ENSG00000259130, ENSG00000230641, MIR4437, RNU6-756P, AC135803.1, LOC100131441, MALAT1, AKR1D1, ZBTB18, SEMA4B, THUMPD3, ZGRF1, IFNG, ATP9B, C12orf76, GSTA4, HSPD1,
ATXN1, AC108136.1, LINC01259, MEPCE, KATNA1, SLC35B1, KLKP1, ENSG00000248903, AC092422.1, SLC39A11, SRRM3, GPR65, HYLS1, OSBPL3, HERC6, CEBPA-DT, GTF2F1, CCNH, RNU7-25P, MIR5684, AC068831.6, DDX18, MIPEP, ZNF287, MTF2,
SNX30, NRCAM, GBF1, EXD3, RTTN, RNF103-CHMP3, ENSG00000228175, CRYZL1, YKT6, PREPL, SLC33A1, POU2F1, EHMT1, LINC02227, SLC14A2, IFIT3, PIGK, CSPP1, EWSR1, B9D1, CHML, AC003092.1, ZNF717, SMIM36, DYRK1A,
LINC01339, UBAC2-AS1, CDKN2D, ENSG00000257808, AC078929.1, GCH1, SLC12A9-AS1, BAZ2A, UBN1, LINC00877, TRAV13-2, NDUFS3, AC091062.1, NOC3L, GLT1D1, NADK, VPS29, FCGR2A, MYOM1, RN7SL172P, BRAP, MICB, ENSG00000272269, SEMA4C, CDK8,
MAGT1, FBXO10, JMJD4, NPRL3, PCNX3, MIGA2, MIR3190, MIR3681HG, CYP4V2, LINC01779, PUS1, COQ9, ARSK, FBXO6, TBL1XR1, MOB1B, ENSG00000219487, ZNF37A, IBA57, BLK, SAP18P1, ENSG00000271741, ENSG00000239899, WWOX, EEF1G,
CHRM1-AS1, LOC101929408, ITPRIP, ENSG00000224157, AC129492.2, MBD2, METTL25, IGLV3-32, MPC1, ENSG00000269139, AC005972.3, TIPRL, CREB3, HMOX2, PRSS16, ENSG00000197943, PIEZO1, CYP2E1, CPB2-AS1, PYGO1, ENSG00000254638, MPHOSPH6, MIR5695, CKLF-CMTM1, PNMT,
SPTBN4, AL691403.2, LOC124904983, TMTC3, ARID4A, IFI16, ATOSA, EPHX1, IFRD2, PLAGL2, LINC02029, ENSG00000228432, UROD, ENSG00000163156, EP400P1, FBXO45, ENSG00000233937, PPP1R15A, SERP1, MRPS16, LINC02583, TOLLIP, SBDSP1, PPIAP68, ANXA2R,
ZSWIM5, DDX42, LINC02800, STAT4-AS1, ENSG00000258427, HSPA8P15, INO80C, ANKRD17, ENSG00000228393, PHACTR4, ALDH9A1, WDR25, ZFAS1, METTL18, DPH5, WDR47, AL353708.1, LPAR5, ZNF790, SACK1F, TAMALIN, UBL7, FOXJ3, MIR550B1, ENSG00000228265,
ENSG00000230312, LOC124901405, MUC19, NAA40, UBQLN1-AS1, IGF2BP3, SETMAR, NPM1, CRYL1, MED20, SUPT6H, RHBDD1, PRDX1, MGAT1, ENSG00000275033, RSRC2, AGPAT1, SLC35G1, RPS6KB1, ZNF8-ERVK3-1, TACC1, MFF-DT, MIR4795, TRMT10A, BTBD19,
BORCS8, GALC, ZBTB35, EAF1, ENSG00000232788, LINC02851, SWT1, FANCD2, ZNF286B, ENSG00000223458, TEX9, ALG3, RN7SL38P, ENSG00000270917, CFAP418, C3orf86P, HSD52, STK33, NBAS, FMO4, SNX12, BIRC5, CD6, NUBP2, LCT-AS1,
SFTPB, EIF2B1, ENSG00000240535, ENSG00000224505, ZNF594, PRKCI, ADK, NAGLU, RPN2, RPS3AP18, TRPM1, RNA5SP95, DNAI7, HEXIM2, SEMA4A, VTA1, TG, SLC1A5, LYSMD1, PRR29, FAM3D-AS1, C20orf204, AC090589.2, AUNIP, CS,
TBX6, KBTBD6, UBA6-DT, FCSK, USP31, POLR2M, PALB2, ITGA5, PSMC3, AC017015.2, CBY2, MED8, HDGFL2, ENSG00000277782, HTT, TRIQK, EFL1, ARNT2, YWHAEP7, GATAD2A, ZNF570, HACL1, IL27RA, LEMD2, AP000944.1,
BUB1B, TMEM229B, LATS1, AC020978.4, MIR3945, BLTP2, NUFIP2, RHEB, AC003991.1, CFL1, PSEN2, TSR2, FAM117A, TUBA3FP, LACTB, NHP2, CD24, NAGA, MTCO3P47, ZNF384, MRFAP1L2, IMP3, GZMOP, SLFN13, SOX12,
PLAA, LRRC37A6P, PLBD2, PRLR, ENSG00000279489, ENSG00000268533, YWHAE, KLF13, GLS, TCF7, USP45, SHLD2, PAPOLA, MIR6068, RLIM, COL9A2, MMS22L, ZNF256, SLC25A16, LHFPL2, VPS37D, PSMC2, PSTPIP1, ANKHD1, POC5,
OVOL1-AS1, ZNF639, CCDC184, MCM6, FCHO1, TIMM8B, EXO5, AC142472.1, TOLLIP-DT, SLC35A4, CROCCP2, METTL15, AC064801.1, SDAD1, MIR4727, LY96, TM4SF19-AS1, UBL7-DT, NRDE2, Metazoa_SRP, ARL6IP1, LNCOC1, ATP5MC3, LPAR1, NCBP3,
LIMK2, LINC00972, RDH14, ENSG00000253445, HECA, HNRNPA1, ENSG00000224647, FAM13A, CXCR3, PSMF1, LINC00682, GFM1, DROSHA, TCF24, HELLS, LOC100128548, WDSUB1, NOL6, ENSG00000258623, BRMS1L, NEIL1, MRPS14, ENSG00000282996, AGO2, NPTX1,
CTSA, TMEM209, ANKRD19P, PTPN2, ENSG00000277752, RPA3, C16orf86, NAXD, NTNG2, RPS13, ENSG00000258168, CNOT6, DDIT3, SEMA6C, SLC25A28, SMG5, TMF1, RIF1, WDFY4, ZNF460, C5orf63, AL135999.3, BCL7B, CALM1, NEK4,
IRF2-DT, S100A5, FBXO46, AC034238.2, AC092336.1, H2BC4, ENSG00000254871, ENSG00000269961, TSPAN14, KLHL17, ZNF584, B3GNT2, FGFBP2, AL160408.2, ANAPC16, SMARCA4, KCNAB2, GNAI2, LEF1, G3BP1, SMAD1, MAP1LC3B, AC103724.3, CAV1, PCDHGC3,
CDCA3, REL, VPS51, CRKL, ZNF318, ARSB, LINC02901, VSTM2L, ENSG00000235813, HDAC9, ENSG00000267764, BCL2L13, LOC101926907, AC012150.1, ENSG00000280136, ENSG00000255093, TMT1A, MIR23A, METTL2A, BLNK, TMEM179B, ZNF606-AS1, ZNF470-DT, LINS1, ENSG00000255518,
GABPB2, RPS20P20, IRF4, BUB3, AC108751.4, AC007879.2, IRF8, CDCA3P1, MRPS5, AGAP2, ZSCAN9, DGKD, RNA5SP111, H2BC17, RBM15, ADGRG7, TBC1D1, IQSEC1, EHF, RN7SKP50, MRPS18A, SAMD9, LINC00662, HRAS, CCDC88A,
CPVL, SEMA3D, LINC02105, CWC15, THAP5, ASTL, ENSG00000278861, MRPS34, RIN3, FBLN1, SGSH, PRMT3, LOC124900406, UHRF2, FAM187B2P, EEFSEC, MRPL30, COQ5, RPL34P23, MTR, CKAP5, BBC3, EHD1, FBXL12, ENSG00000273674,
AL137802.2, SHPRH, CFAP69, UBE2Q2P2, ENSG00000256206, LRRC9, BET1, TRMT5, EFTUD2, ENSG00000270753, UBAC2, MIR6083, EME2, CD300A, FOCAD, RASGRP4, AC114956.1, DRC2, RBM45, SAXO1, NIBAN1, CFAP65, ENSG00000215006, MAML1, HERPUD1,
IL19, ARHGAP45, ENSG00000275645, CDK3, SYCE1L, LPAL2, RRAGB, ACBD4, RASA1, SNIP1, ENSG00000260475, ANKRD13C, JAGN1, DNAI3, AP000786.1, AC090559.2, GFOD3P, SRFBP1, ENSG00000236208, ENSG00000251535, HIF1A-AS3, RN7SKP116, ENSG00000196605, DYNC2I2, PSMD1,
SPACA9, AC245014.1, EVI2B, AARS2, SNORD3J, CASP2, POLR3C, XPNPEP1, PGS1, STEAP1, DARS2, EIF2B2, MLLT1, PMCH, HSFX3, CEP112, IL20RA, SDE2, DNAJC14, UBE2D2, ANTKMT, GAA, GTF2IP12, LINC00908, UXS1,
SIGLECL1, ENSG00000257221, RIOX1, FANCL, AC079305.3, TNIP1, KLHL6, AC008764.7, ZNF778, PLXNC1, CHCHD6, SLC39A12-AS1, ENSG00000280129, CFAP36, AC091493.1, GTF3C1, ENSG00000235361, CSTF3-DT, BCL2L12, RPS12, STYK1, ENSG00000230372, LRFN2, ENSG00000223768, GOLGA3,
PLCL2, GOLGA5, CFAP20DC, NDUFB5, EML2, ICAM2, LRRC40, ENSG00000260729, HDAC6, RNU6-354P, AC018755.1, ANP32A, COMMD10, ENSG00000235088, MAPT, RAB4A, ANKRD44, ENSG00000279378, LRRC46, SMCO4, MTMR3, DENND3, HNRNPH3, ENOX2, AL355297.3,
R3HDM2, SLC6A20, H4C16, ATP5PD, WFDC3, RRP1, ENSG00000264300, LTB4R, LINC01291, LETM2, MDM2, AC007950.2, TMEM67, CCT3, ENSG00000268750, TRMT1, WWTR1-AS1, FBXO41, ANXA2R-AS1, AMDHD2, LIMCH1, NUP37, FAM133GP, LNPEP, PDE5A,
CLDN10, HADH, ENSG00000253257, MAGED1, HERC5, MIR548AY, ADRM1, CCDC177, ENSG00000228616, CABIN1, PPP4R1, RAB11A, PXK, CAPG, PRPH, CRBN, PLPBP, SDK1, PEAK3, NSUN3, SUSD1, ENSG00000257433, ARRB2, KIF13A, KDM2B,
POLE2, STX18, NUP188, TACC3, GEMIN2, SH3BP2, PRR11, INTS9, RPS27AP11, TMEM60, PAN3, SIRT5, PIGF, TSC22D3, ENSG00000241641, COX7A2, RPS3A, NFE2L1, ENSG00000250910, CEP85, IRF3, SH2D6, SMPD2, GAS6, ENSG00000246263,
IKBKB, GPR18, AOPEP, ENSG00000261459, CD72, ARV1, DACH1, GALNT3, LAIR1, UVRAG, MRGPRG-AS1, ABHD3, ENSG00000241985, MIR5094, AC006581.1, ENSG00000233720, METAP2, XRRA1, ZSCAN29, LNCATV, NKD2, RNU4-83P, CSNK1G2, LINC00426, TSEN54,
LINC00861, UQCC2, RGS14, ENSG00000259522, LBHD1, LOC124903037, ENSG00000267001, RFTN1, AC243960.3, SNORD12C, MAP2K2, CHMP7, AP002358.1, NCOR1, NFKBIZ, ENSG00000103472, MRPS27, TMA7B, LMF2, ZFP37, TSNAX, CFAP58, ENSG00000198948, AC012157.2, TUBA4B,
DPCD, DIDO1, DNAJC2, ATG3, DDX59, ENSG00000237685, TMEM167A, GNAL, CLPB, ADAM28, DNAJA2, H2AZ2-DT, SH3RF1, FARS2-AS2, LINC01109, SLC4A8, ENSG00000269054, ZNF426, FYN, C3, FAM241B, HLA-DRB1, NUCB1, HTR5A, TMEM43,
CERCAM, ENSG00000272459, MIR5191, STPG4, ENSG00000233975, AFTPH, SUFU, CCPG1, PRKD2, REC8, NCSTN, IMMP1L, NAPA, FDPSP9, KHDC1-AS1, LINC00973, ZC3H12D, SORL1, SH2D2A, HMGCL, FER, EXPH5, MIR3140, CBLN2, SCYL3,
VSIG1, NR6A1, CDV3, ENSG00000257497, TRAPPC8, TRGV7, PSMD8P1, RHOC, CSKMT, APBB3, TCL1A, CAPZB, RHBDD3, RASL11A, STK3, P4HA2, TMEM131, IDI1, ENSG00000237797, TVP23B, AL035541.1, ZMYM6, PSMG4, GNPTG, RAF1,
ECE1, DICER1-AS1, SCRN2, MAPKAPK3, BIN2, WDR20, MTMR4, CDC5L, CALM3, DCTN2, TRAF2, ARHGEF6, ENSG00000283619, ENSG00000214900, ENSG00000255539, BATF, MRPL13, SIL1, SLFN12L, BAIAP2, MRPS18B, TRIM26, RBPJ, SNRPA1, UQCC3,
KLHL11, RPS6KA1, ZDHHC16, PDE8A, AC007278.1, NUP153, AC011815.1, CNIH2, SEMA3E, LOC105371279, RPL26, POMT2, FGFR1, MIR1260B, AC016745.2, TMEM117, DIAPH1-AS1, DLAT, RFC2, FCAMR, SMAP1, TNKS2, AHCYL1, CIITA, LOC105370777,
SCD, FARS2, NIBAN3, RBFOX3, MIDEAS, FBXW7, RBM41, EEF1A1P23, ENPP3, ENSG00000227508, EXOSC4, ABHD12, NAA35, ATP8B4, ZP3, CDC45, ENSG00000259347, SNHG12, AC112219.2, AC104662.2, ENSG00000238290, KAT2A, RPEL1, SULT1C4, PRKCH,
SAXO2, PYM1, ZNF12, DIO2, CUL9, AC009127.1, TBCB, CCNC, AL160408.3, MTMR9, PDCD1, COA4, ENSG00000269590, WSB1, MRTO4, CMTM3, PLCXD2, SNORA8, TRIP10, ANKRD27, AP5M1, ENSG00000259564, CCR1, CYREN, MXRA8,
ENSG00000235297, ACTMAP, TSC22D2, STAM2, RALGAPA2, GZMA, TBC1D2, SPATA20, CEP83, ENSG00000231304, CKMT2-AS1, AC022098.2, PLAAT3, ENSG00000279809, TMED9, ENSG00000258404, ENSG00000263809, WDR18, ENSG00000228976, PCSK6-AS1, ENSG00000254274, RHBDF1, RBM23, LINC02733, PAWR,
MELTF, LAMTOR2, TMEM161B, RNU7-38P, ENSG00000214264, TSNAXIP1, LOC124900414, SPTLC1, YAP1-DT, CLEC4C, ZNF485, SH2B2, MCM8-AS1, TIMM10B, KRABD5, MED15, ZW10, MIR142HG, ENSG00000259060, DIPK1A, ALAD, SLC39A6, PIK3R6, ZNF646, LINC00229,
MSL3P1, CCT6A, RBP1, PIK3R3, MKKS, ENSG00000267475, VCPIP1, MSL3, RNF139-DT, TMEM9B, HUNK, RNU6-610P, TRIP11, POM121, MYO15A, RPL23AP21, ENSG00000277524, CHCHD3, MLEC, CSF2, FAF1, PNPLA4, FRG1, BTLA, PSMD14,
ENSG00000259641, TAGLN2, SEZ6L, TRIM13, H2AC10P, HIGD2B, ENSG00000217495, ZBED3, AMN1, PHF12, SLC38A4-AS1, RPL21P87, MRPS15, PJA2, CHD9, CEP128, CASP9, KAT5, EMG1, HBS1L, EHBP1, TRAJ17, LRRC8D, NTRK1, DDX4,
ENSG00000255198, AC019131.1, SMPD1, ENSG00000249249, RPL23, Y_RNA, GLB1L, EXOSC6, ALG2, CD74, RPS6KA5, CD86, SLC37A3, SNORD70B, PLEK, USHBP1, ENSG00000203321, SREBF2, RPGRIP1L, SCRIB, SLC2A5, PDAP1, IL9R, PCNX4-DT, NYNRIN,
BCDIN3D-AS1, RAD21, TIMM23B, ENSG00000278077, SYT4, GLRX3, S100PBP, ZNF354A, AL359232.1, ENSG00000229989, PCNX4, ZNF593, SLC39A14, ACOX3, YBX1, PXT1, BTRC, DGLUCY, IZUMO1, ENSG00000279879, CYP20A1, C17orf67, ZNF564, RPS20P29, ENSG00000260274,
PSMC3IP, IGLC5, TMC6, RPS21, ZBED8, DNTTIP1, ALMS1, EMSY, SLC18B1, FUBP1, APOL2, C9orf40, KAT14, ENSG00000220412, RPS27, TMEM79, ENSG00000277465, VWA5A, ADAMDEC1, SIGLEC17P, ZNF185, RN7SKP92, ENSG00000253882, AC116036.2, RPS17,
MIR223HG, LAMTOR4, ARPC3, MCEMP1, AC009126.1, NBR1, NKG7, CLCF1, CLIP4, UTP11, GAR1-DT, TRAPPC14, TM2D1, SETDB2, AC007731.3, UBAC1, FAM21EP, MIR760, LOC100289230, SIN3B, Z94721.1, CTU1, ANKS6, TEX14, MXI1,
TTC4, ENSG00000277192, SMIM14, ENSG00000256566, PGAM5, CCDC33, MED24, TMBIM1, ETFRF1, RFXAP, ZBTB11-AS1, LENG8, COL1A1, SPCS3, PCSK5, CYP26A1, ENSG00000255136, CCL22, AC010542.4, ATP5PO, TRIM38, WDR48, AC005696.1, AL807740.1, FLCN,
CCM2, MCM8, ENSG00000182109, SELENOOLP, POLR3A, VILL, TLN1, RIN1, WNK1, TAF15, POLI, MIR5588, SNX1, NOL4L, FMNL1, SEPTIN7P13, SCAF1, RAB11FIP3, UNC119, MOSPD1, INTS1, MAP4, NUMA1, FKBP7, TRAF6,
B3GNT5, ZNF133, SMG7, FAM149B1, TSPYL1, RO60, ENSG00000260927, RAD9A, GLRA3, WDR77, ICAM4, ENSG00000254692, TBC1D14, SSTR5-AS1, CKAP2, DCLRE1C, NUDT7, COA1, Z99774.1, RPL7AP81, PANK1-AS1, ATRX, ARHGDIA, UBE2Q2P13, PLXDC1
